Organism: Danio rerio
Source: Gene Ontology annotations
Aspect: biological process
Evidence codes: IBA biological aspect of ancestor; IDA direct assay; IEA electronic annotation; IGI genetic interaction; IMP mutant phenotype; ISS sequence or structural similarity

Genes annotated directly (14):
- cdk10 (cyclin dependent kinase 10): acts upstream of or within, IMP PMID:23902762
- vstm2lb (V-set and transmembrane domain containing 2 like b): involved in, IEA
- gdnfa (glial cell derived neurotrophic factor a): involved in, ISS
- glra4a (glycine receptor, alpha 4a): acts upstream of or within, IGI with tp53 PMID:30050902; IMP PMID:30050902
- crlf1b (cytokine receptor like factor 1b): involved in, IEA
- vstm2la (V-set and transmembrane domain containing 2 like a): involved in, IEA
- grinab (glutamate ionotropic receptor NMDA type subunit associated protein 1b): acts upstream of or within, IMP PMID:22240901 | involved in, IBA
- ogg1 (8-oxoguanine DNA glycosylase): acts upstream of or within, IMP PMID:24075420
- cpeb4a (cytoplasmic polyadenylation element binding protein 4a): involved in, ISS
- kdm5c (lysine demethylase 5C): acts upstream of or within, IMP PMID:17320160
- psenen (presenilin enhancer, gamma-secretase subunit): acts upstream of or within, IMP PMID:16464238
- cntf (ciliary neurotrophic factor): involved in, IEA; IBA
- yju2 (YJU2 splicing factor homolog): acts upstream of or within, IMP PMID:22952453
- gper1 (G protein-coupled estrogen receptor 1): involved in, IDA PMID:23583372

Genes annotated directly: involved in, IBA (9):
faim2b, ntf4, ngfa, agap2, ntf3, si:ch211-284o19.8, tmbim1a, retreg1, ngfb

GO term: negative regulation of neuron apoptotic process
Any process that stops, prevents, or reduces the frequency, rate or extent of cell death by apoptotic process in neurons.
Identifier: GO:0043524
Synonyms: down regulation of neuron apoptosis; down-regulation of neuron apoptosis; downregulation of neuron apoptosis; negative regulation of programmed cell death, neurons
Parent terms: is a negative regulation of apoptotic process; is a regulation of neuron apoptotic process
Regulates: negatively regulates neuron apoptotic process
